Organism: Homo sapiens
Source: miEAA, NPInter precursor

microRNAs (2):
hsa-mir-30c-1, hsa-mir-448

microRNA set: RP11-711K1.7
